microRNA set: GO0032495 response to muramyl dipeptide
Species: Homo sapiens
Database: miEAA, miRWalk GO mature

microRNAs (30):
- hsa-let-7b-5p
- hsa-miR-10b-5p
- hsa-miR-124-3p
- hsa-miR-125a-5p
- hsa-miR-125b-5p
- hsa-miR-129-5p
- hsa-miR-141-3p
- hsa-miR-144-3p
- hsa-miR-181a-5p
- hsa-miR-192-5p
- hsa-miR-200a-3p
- hsa-miR-200c-3p
- hsa-miR-21-5p
- hsa-miR-215-5p
- hsa-miR-23b-3p
- hsa-miR-24-3p
- hsa-miR-26b-5p
- hsa-miR-27b-3p
- hsa-miR-29a-3p
- hsa-miR-30a-5p
- hsa-miR-30e-3p
- hsa-miR-326
- hsa-miR-335-5p
- hsa-miR-34a-5p
- hsa-miR-34b-3p
- hsa-miR-34c-5p
- hsa-miR-375-3p
- hsa-miR-449a
- hsa-miR-524-5p
- hsa-miR-98-5p
